# extracellular region

Organism: Canis lupus familiaris
Source: Gene Ontology annotations
Aspect: cellular component
Evidence codes: EXP inferred from experiment; IBA biological aspect of ancestor; IDA direct assay; IEA electronic annotation; ISS sequence or structural similarity; NAS non-traceable author statement; TAS traceable author statement

The space external to the outermost structure of a cell. For cells without external protective or external encapsulating structures this refers to space outside of the plasma membrane. This term covers the host cell environment outside an intracellular parasite.

Genes annotated directly (28):
- IAPP (islet amyloid polypeptide): is active in, IBA; IEA | located in, IEA; ISS
- FGG (fibrinogen gamma chain): located in, EXP PMID:1198547; IEA
- CNTFR (ciliary neurotrophic factor receptor): is active in, ISS (part of CNTFR-CLCF1 complex) | located in, IEA
- CRH (corticotropin releasing hormone): is active in, IBA; IEA | located in, IEA; ISS
- SCT (secretin): is active in, IBA | located in, EXP PMID:3626755; IEA
- AMN (amnion associated transmembrane protein): located in, EXP PMID:15845892; IEA
- F9 (coagulation factor IX): is active in, IBA | located in, EXP PMID:2367529; IEA; ISS
- FGB (fibrinogen beta chain): located in, EXP PMID:1198547; IEA
- LIPF (lipase F, gastric type): located in, IDA PMID:1568562; IEA
- LOC481674 (allergen Fel d 4-like): is active in, IBA | located in, IDA PMID:22515174; IDA PMID:23464525; IEA
- IL33 (interleukin 33): is active in, IBA; IEA | located in, IEA; ISS
- CXCL17 (C-X-C motif chemokine ligand 17): is active in, IBA; IEA
- CKM (creatine kinase, M-type): is active in, IBA | located in, ISS
- SPINK1 (serine peptidase inhibitor Kazal type 1): located in, EXP PMID:4054311; IEA
- GP2 (glycoprotein 2): is active in, IBA | located in, IDA PMID:2011597; IEA
- LOC100855552 (creatine kinase B-type): is active in, IBA | located in, ISS
- IL10 (interleukin 10): located in, NAS PMID:8746793; IEA; ISS | is active in, IBA
- P83762: located in, EXP PMID:15274643; IEA
- LGALS3 (galectin 3): is active in, IEA | located in, IEA; ISS
- CD40LG (CD40 ligand): is active in, IBA; IEA | located in, ISS; IEA
- CLU (clusterin): is active in, IBA | located in, IEA; ISS | colocalizes with, ISS
- EVA1C (eva-1 homolog C): colocalizes with, IBA; IEA
- XYLT1 (xylosyltransferase 1): located in, ISS
- CPA3 (carboxypeptidase A3): is active in, IBA; IEA
- IL18 (interleukin 18): located in, TAS PMID:11131641; IEA; ISS | is active in, IBA
- SFRP2 (secreted frizzled related protein 2): is active in, IBA | located in, IDA PMID:14709558; IEA
- BGLAP (bone gamma-carboxyglutamate protein): is active in, IBA | located in, EXP PMID:8101026; IEA
- ZP3 (zona pellucida glycoprotein 3): located in, ISS

Genes annotated directly: is active in, IBA | located in, IEA (476):
GREM2, FSTL1, MFGE8, SFRP5, SERPINB8, SERPINB13, LEFTY1, FSTL3, KCP, FGF5, BMP3, MSMP, KLK15A, CSN1S1, SCGB2A2, NELL2, CSF3, SEMA3E, FLRT1, WNT2, BMP10, PON1, VMO1, METRNL, LCN2,
C1QB, FAM174C, FGF10, LRG1, TFF3, CCL8, LOC119874537, A0A8I3MHR2, LTF, LOC100687441, WNT9A, GPHA2, INHBE, LIPG, THPO, GDF10, CHRD, FETUB, PCSK1, CER1, LGI4, BMP15, VEGFC, CHI3L1, CXCL13,
SHBG, WFIKKN1, SELENOP, SMPDL3A, DRAXIN, LIPI, C1QTNF5, SERPINB2, CA6, F12, LOC100683567, CST8, MEP1A, DKK2, CALCB, FGF17, A0A8I3RT99, TINAG, BMP4, LGI1, LOC611406, NBL1, A0A8I3PF06, CCL4, INHBC,
PDGFA, A0A8I3MSE1, LOC100686162, WNT5B, PDGFC, TFF2, GPHB5, LOC119877882, A0A8I3S2K6, TSHB, MIF, GDF3, LALBA, GPLD1, PLBD1, IGFBP4, IGSF10, OLFML3, ERFE, NAPSA, APOF, ENG, GDF5, SERPINI2, LOC119865675,
MST1, C9, LOC609323, CBLIF, MANF, EDN2, RSPO3, O97945, CFHR5, DEFB114, A0A8I3N9D9, MPO, GDF6, FSTL5, CSF1, POMC, PDGFD, TNF, OLFM4, ASPN, SCUBE2, RNASE4, WFDC3, IGFBP6, INSL3,
P81255, DHRSX, LOC100683045, GDF1, SERPINA3, LOX, ANPEP, DKK4, RETNLB, IGF2, GDF15, MMP14, WNT8B, FNDC5, GLIPR1L1, PLA1A, CRISPLD1, PAPPA, PRRG4, ECRG4, LPL, LOC119876865, FASLG, CTSL3, PPT1,
SEMA3A, KLK8, TNFSF13B, FAM3C, ATRN, WNT2B, COLEC10, CCN1, PRSS58, GLDN, GPC5, PCSK1N, C7, SLIT1, CPXM1, WNT3A, HABP2, CCN5, LOC475521, CPQ, CSN3, INHA, PAM, IL13, FGF19,
A0A8I3MXZ2, SERPINA4, WFDC1, FSHB, BCHE, LYG1, SPINK7, IL29L, A0A8I3N4P7, AVP, TAC1, PODN, PPBP, MMP2, A2M, PRSS59, IL24, A0A8I3S3H5, DAND5, LOC119864770, WNT11, CCL23, CHIA, GPC1, GHRH,
SMPD1, FGF4, CANF2, NTF3, FAM3A, HEXA, NICOL1, MEP1B, LOC119874625, PXDNL, LCN9, A0A8I3N9P3, ENPP1, OXT, HP, IL26, DHH, RNASET2, AGRP, LOC480601, RSPO4, IFNL3, CSN2, NOG, OLFM1,
IL38, GDF11, CMA1, GKN2, LIPH, EGFL7, BGN, IL27, TINAGL1, SCG2, SCUBE3, INS, LTA, CPB2, KNG1, WNT1, WNT6, HBEGF, CRSP-2, SERPINC1, MMP19, A0A8I3NIL3, A0A8I3MYC2, IL22, PSAP,
INHBA, DIPK2A, TNFSF12, FAM3D, PLAT, C1QL3, OLFML2A, CCDC3, PI3, SMPDL3B, RSPO2, PLBD2, GLIPR1, WFIKKN2, C6orf58, SFTPD, WNT8A, PI16, GAS6, A0A8I3Q0X8, A0A8I3S1A4, PXDN, C1QA, DEFB109B, LOXL4,
FST, RS1, CTSG, CTSH, WFDC10A, SFRP1, CPN1, GDF9, CFH, NMB, ADM5, A0A8I3NEV4, OBP2B, HRG, SERPINB10, LOXL1, LPO, LOC119876809, C1QC, C8A, TAC4, SCUBE1, GH1, LHB, OLFM3,
IHH, IGFBP2, AGT, HEXB, WNT10A, GPC4, GPC3, LCN12, LIPC, RNLS, LOC480786, LOC119868797, NGF, C1QTNF3, LOC119874806, SERPINE1, ACHE, GDF7, CBLN3, SEMA3D, CARTPT, PON2, TAFA4, INHBB, NRTN,
C1S, PRRG3, TLL2, CHRDL2, WNT16, FLRT2, ANGPTL8, CBLN2, CPA1, IL20, QSOX1, CRHBP, LOC111097149, SERPIND1, FRZB, OVGP1, EDIL3, LOC100685620, GDNF, MASP2, SERPINF2, F10, CTSD, CTF1, IGFBP3,
LOC119864860, MZB1, C1RL, C3, VGF, IL36B, PYY, CPZ, VEGFB, CHGB, TNFAIP6, FGF6, CPA5, FGF21, IL36RN, TSLP, TNFSF13, CPA4, TG, IFNA5, PRSS54, TGFB2, TAFA1, CRISPLD2, C1QL2,
GPC2, SERPINB12, CCL19, A0A8I3MUN0, CKLF, LOC609026, SERPINA5, CCN4, GPC6, LIF, GIP, LOC119878488, SOST, PRSS61, SEMA3C, OLFML2B, GREM1, TFPI2, APLN, A0A8I3MXP6, LOC609557, C1QL4, FGF9, IL34, C8B,
KAZALD1, BMP7, CILP, STC1, CREG2, SERPINA14, EDA, SERPINA11, CCL7, SFTPC, GNRH1, SERPINA12, CBLN1, FGF23, SERPING1, PRSS37, LYG2, SCGB3A2, AHSG, S100A16, KLK11, CCN6, SERPINB6, CCL28, CRP,
S100A13, CRSP-3, NRG2, EREG, BPI, PKDCC, SERPINF1, VEGFD, IGFBPL1, F5, C1QTNF6, UMODL1, SERPINA7, PLG, EDN1, WNT7A, LOC106557449, IFNL1, SERPINE3, PI15, ODAM, CDNF, PROC, BMP1, A0A8I3PBL6,
SERPINA9, FLRT3, PTX3, C1QTNF2, DKK1, SFRP4, CPB1, AMH, LOC111097660, A0A8I3Q141, WIF1, FNDC4, TAFA3, XDH, TGFB3, WFDC5, NTF4, A0A8I3S3Y7, STC2, LBP, SPINK14, WNT5A, GAST, LOC490387, LOC102152602,
FAM20A

Genes annotated directly: located in, IEA; ISS (20):
ANGPT1, APOA2, APOA4, APOC1, APOC3, APOE, APP, CCL17, CD163, CD44, CGA, FN1, GHR, IL12A, IL1RN, IL21, IL4, PKHD1, TIMP1, VWF

Genes annotated directly: located in, IEA (774):
A0A8I3MFT6, A0A8I3MSF2, A0A8I3MUT0, A0A8I3N4U8, A0A8I3N8L6, A0A8I3N8Y6, A0A8I3NC47, A0A8I3NC81, A0A8I3NCC9, A0A8I3NCG9, A0A8I3NGZ9, A0A8I3NH82, A0A8I3NHH3, A0A8I3NJ68, A0A8I3NJU0, A0A8I3NMC5, A0A8I3NMZ3, A0A8I3NTF4, A0A8I3NVG7, A0A8I3NWR3, A0A8I3NXG9, A0A8I3NXX5, A0A8I3NXZ7, A0A8I3P1K6, A0A8I3P2M2,
A0A8I3P2V1, A0A8I3P3T7, A0A8I3P4D6, A0A8I3P4X4, A0A8I3P4Y5, A0A8I3P6V2, A0A8I3P7P1, A0A8I3P941, A0A8I3P9T6, A0A8I3PD67, A0A8I3PDU9, A0A8I3PDV0, A0A8I3PE15, A0A8I3PGW6, A0A8I3PIT6, A0A8I3PIW2, A0A8I3PJM9, A0A8I3PJN5, A0A8I3PK62, A0A8I3PL11, A0A8I3PLS7, A0A8I3PMT7, A0A8I3PNW6, A0A8I3PQA6, A0A8I3PQH6,
A0A8I3PQV6, A0A8I3PRE1, A0A8I3PT15, A0A8I3PTN6, A0A8I3PUA5, A0A8I3PUN5, A0A8I3PUP2, A0A8I3PUS1, A0A8I3PV57, A0A8I3PV91, A0A8I3PVB5, A0A8I3PVC4, A0A8I3PVG3, A0A8I3PWK4, A0A8I3PWS5, A0A8I3PXN9, A0A8I3PXQ9, A0A8I3PYF1, A0A8I3Q1S3, A0A8I3Q2E3, A0A8I3Q3A7, A0A8I3Q4X1, A0A8I3Q5E2, A0A8I3QA97, A0A8I3QAN0,
A0A8I3QCV8, A0A8I3QD99, A0A8I3QE86, A0A8I3QF04, A0A8I3QQH7, A0A8I3RPT2, A0A8I3RUM3, A0A8I3RWA6, A0A8I3RX63, A0A8I3RYX2, A0A8I3RYY8, A0A8I3RZG8, A0A8I3RZU6, A0A8I3S021, A0A8I3S0G9, A0A8I3S0K3, A0A8I3S3K3, A0A8I3S5Q7, A0A8I3S610, A0A8I3S628, A0A8I3S6H5, A0A8I3S9C3, A0A8I3S9K4, A0A8I3SAS3, A0A8I3SAS7,
A1BG, A2ML1, ABCB6, ABHD15, ACAN, ACP3, ADAMTS13, ADAMTS20, ADAMTS4, ADAMTS5, ADAMTS9, ADAMTSL2, ADAMTSL4, ADAMTSL5, ADCY10, ADCYAP1, ADGRB1, ADGRB2, ADGRG1, ADIPOQ, ADNP, ADPGK, AEBP1, AFM, AFP,
AGA, AGGF1, AGR2, ALB, ALKAL1, ALKAL2, ANGPT4, ANGPTL1, ANGPTL2, ANGPTL3, ANGPTL4, ANGPTL6, ANGPTL7, ANOS1, ANXA1, AOAH, APOA1, APOA5, APOB, APOC4, APOD, APOH, APOL5, APOL6, APOLD1,
APOM, ASAH1, ASAH2, B2M, B3GAT1, BAG6, BMP2, BMP5, BMP6, BMPER, BPIFA1, BPIFA2, BPIFB1, BPIFB3, BPIFC, BTC, C12H6orf120, C17orf99, C1QBP, C1QL1, C1QTNF1, C1QTNF12, C1QTNF4, C1QTNF7, C1R,
C2, C3orf33, C4BPB, C5, C6, C8G, C9orf72, CA11, CALR, CALU, CAMP, CBD103, CBD131, CBLN4, CCBE1, CCDC126, CCDC39, CCDC40, CCL1, CCL13, CCL14, CCL16, CCL20, CCL21, CCN2,
CCN3, CD109, CD160, CD34, CD63, CD74, CD9, CDH1, CDH13, CEACAM16, CEMIP, CES5A, CFB, CFD, CFI, CFP, CGREF1, CHGA, CHID1, CHRDL1, CHSY1, CLCA1, CLCA4, CLCF1, CLEC11A,
CLEC18C, CLEC3B, CLPS, CLPSL2, COCH, COL10A1, COL11A2, COL1A1, COL1A2, COL20A1, COL22A1, COL26A1, COL27A1, COL3A1, COL4A1, COL4A2, COL4A3, COL4A4, COL4A5, COL4A6, COL5A1, COL5A2, COL5A3, COL6A1, COL6A2,
COL8A1, COL8A2, COLEC11, COMP, COPA, CORIN, CP, CPA2, CPAMD8, CPE, CPN2, CPXM2, CRB1, CREG1, CRELD2, CRIM1, CRSP-4, CRTAP, CRY2, CRYAB, CST11, CST6, CSTA, CSTB, CTHRC1,
CX3CL1, CXCL11, CXCL14, CYB5D2, DAG1, DAO, DEFB1, DEFB105A, DEFB112, DEFB113, DEFB116, DEFB118, DEFB119, DEFB121, DEFB122, DEFB123, DEFB124, DEFB125, DEFB128, DEFB132, DEFB135, DEFB4A, DHODH, DHRS13, DIPK2B,
DKK3, DKKL1, DLK1, DMKN, DNAAF11, DNAAF19, DNAAF2, DNAAF4, DNAJC9, DNASE1L2, DNASE2B, DPP4, DPP7, DPT, DSG2, EBI3, ECM1, EDDM3B, EGFL8, EMILIN1, EMILIN2, ENDOU, ENOX1, ENOX2, ENPP2,
ENPP3, ENPP6, ENTPD5, ENTPD6, EPDR1, EPHB2, ERAP1, ERBB3, ERO1A, ESM1, F11, F13A1, F13B, F2, F7, FAM237A, FAM3B, FAP, FBLN1, FBLN2, FBLN7, FBN1, FBN2, FCN2, FGA,
FGF18, FGF7, FGFBP1, FGFBP3, FGL1, FGL2, FIBIN, FJX1, FKBPL, FKRP, FLT3LG, FNDC1, FSTL4, FUCA2, FURIN, GALNT1, GALNT2, GALP, GARS1, GATD1, GBA1, GC, GGH, GKN1, GLA,
GLB1, GLT1D1, GPI, GPR15LG, GPX5, GPX6, GRN, GSDMD, GUCA2A, GUCA2B, H9GWQ9, HHIP, HHIPL2, HJV, HMCN1, HMGB2, HNRNPA2B1, HSD11B1L, HSPB6, HSPH1, HTRA1, HTRA3, HTRA4, HYAL6, IBSP,
IDE, IFI30, IFI35, IFNA7, IFNB1, IFNK, IGFALS, IGFBP5, IGFBP7, IL11, IL15RA, IL16, IL17B, IL17C, IL17D, IL17F, IL17RB, IL1R1, IL1R2, IL22RA2, IL36G, IL4I1, IL6R, IL7, INSL6,
ISG15, ISLR, ISM1, ISM2, ITGAM, ITGBL1, ITIH1, ITIH2, ITIH3, ITIH4, ITIH5, JAM3, JCHAIN, KARS1, KIT, KITLG, KLKB1, KRT10, LAG3, LAMA1, LEAP2, LGB1, LGB2, LGI2, LGI3,
LGMN, LIFR, LMAN2, LOC100049001, LOC100683500, LOC100687463, LOC100688842, LOC100855904, LOC102151692, LOC102152245, LOC102154527, LOC102156332, LOC102156375, LOC102157181, LOC111092171, LOC119863887, LOC119868745, LOC119868806, LOC119868926, LOC119868927, LOC119870945, LOC119876012, LOC119877366, LOC119878767, LOC119879418,
LOC119881700, LOC475395, LOC477072, LOC479649, LOC481834, LOC482172, LOC482175, LOC482194, LOC482436, LOC484960, LOC485559, LOC491264, LOC491316, LOC611363, LOC611565, LOC751814, LOXL3, LRP8, LRRC17, LY6G5C, LY96, LYPD8, LYZL4, MARCOL, MASP1,
MATN1, MATN2, MATN3, MATN4, MBL1, MBTPS1, MDK, MEGF6, MELTF, MERTK, MFAP2, MFAP4, MFAP5, MGAT4A, MGAT5, MGP, MIA, MLN, MMEL1, MMP21, MMP8, MMRN2, MTCL1, MTCL2, MTCL3,
MUC2, MXRA5, NAMPT, NAXE, NCAN, NDNF, NENF, NEPN, NGRN, NLRP3, NMI, NMS, NMU, NODAL, NOTCH2, NOTCH3, NPB, NPC1, NPS, NPY, NRG1, NRG3, NRN1, NRN1L, NSUN2,
NTN1, NTN3, NTN5, NTS, NUCB1, NUCB2, NXPH1, NXPH2, NXPH3, NXPH4, ODAD4, OFD1, OLFM2, OLR1, OSM, OTOG, OTOGL, OTOR, P01002, P01784, P01785, PAMR1, PAPLN, PCDH12, PCOLCE,
PCOLCE2, PCSK2, PCSK5, PCSK6, PDCD6IP, PDGFB, PDGFRL, PDIA3, PDIA6, PDYN, PDZD2, PECAM1, PENK, PGA, PGB1, PGB2, PGK1, PGRMC1, PIBF1, PIGR, PINLYP, PLA2G10, PLA2G12A, PLA2G12B, PLA2G2C,
PLA2G2D, PLA2G2E, PLA2G2F, PLA2G3, PLA2G5, PLA2G7, PLA2R1, PLAC1, PLAU, PLTP, PM20D1, PMCH, PNLIPRP1, PNLIPRP3, PNOC, PRADC1, PRF1, PRG4, PRL, PROCA1, PROK1, PROK2, PROS1, PRRG1, PRRG2,
PRSS12, PRSS23, PRSS33, PRSS35, PRSS53, PTH2, PTN, PTPRZ1, PYCARD, PZP2, QPCT, QRFP, RARRES2, RBP3, RBP4, RETN, RLN2, RLN3, RNASE12, RNASE13, RNASE9, RNPEP, S100A3, S100A8, S100A9,
SAA1, SCART1, SCG3, SCG5, SCGB1C1, SCPEP1, SCYGR2, SCYGR4, SCYGR8, SDC1, SDF2, SDF2L1, SEMA3B, SEMA3F, SEMA3G, SERPINA1, SERPINB1, SERPINB11, SERPINB5, SERPINB7, SERPINB9, SERPINH1, SERPINI1, SFTPB, SKIC2,
SLIT2, SLIT3, SLMAP, SLPI, SLURP1, SMPD3, SMPD5, SNCA, SORL1, SPACA3, SPAG11B, SPAG11E, SPAG17, SPARC, SPARCL1, SPATA20, SPINK4, SPINK6, SPINK9, SPINT1, SPOCK1, SPP1, SPP2, SRGN, SRPX2,
SSC5D, SSPO, ST3GAL1, ST3GAL2, ST6GAL1, ST8SIA2, ST8SIA4, STX2, STX4, SVBP, SVEP1, SYT9, TAC3, TCTN1, TECTA, TECTB, TEK, TGFA, TGFBI, THBS1, THBS2, THBS3, THBS4, TIMP2, TLL1,
TLR5, TMEM98, TMPRSS11A, TMPRSS11D, TMPRSS11F, TMPRSS11G, TMPRSS2, TMPRSS4, TMPRSS6, TMX1, TNFRSF11B, TNFRSF6B, TNFSF11, TNR, TREM2, TRH, TSKU, TUB, TULP2, TULP3, TWSG1, TXN, UCN, USH2A, UTP11,
UTS2B, VASH1, VASN, VCAN, VSTM4, VTN, VWA1, VWA2, VWA7, VWC2, VWC2L, VWCE, VWDE, WFDC10B, WFDC8, WNT10B, WNT3, WNT4, WNT7B, WNT9B, ZBED3, ZNF653, ZPBP, ZPBP2

Genes annotated directly: is active in, IBA (152):
WFDC13, LOC100683099, CRIPTO, TPO, ASTL, CTSC, AZGP1, PGLYRP2, CLEC3A, QSOX2, A0A8I3NHF3, FAM151B, DDT, A0A8I3NRG2, ICAM4, KLK4, CPA6, MMP7, A0A8I3NWA6, A0A8I3NEC6, GZMK, H2BC15, FZD9, ST14, RARRES1,
CMTM1, LVRN, SELL, HFE, PRSS51, PODNL1, MCAM, A0A8I3RYT8, LRRC70, OMD, A0A8I3MET3, MMP23, KLK14, TAFA2, CST3, LOC100855476, A0A8I3NV42, LOC111092907, ICAM5, FGF3, MMP28, GZMA, A0A8I3RVQ1, MMP17, TNFSF14,
KLK1, MINPP1, COL6A3, PROCR, LUM, ICAM1, MOXD2, H2BC26, A0A8I3P952, LOC119879923, PRSS57, A0A8I3MR99, TACSTD2, LOC100688918, NPEPPS, LOC102154510, P81709, CPD, LOC612694, LOC119878448, TMEFF2, H2BC3, A0A8I3RSN2, CILP2, H2BC21,
SELE, FGF16, A0A8I3PWM3, CPM, ENPEP, MUC4, A0A8I3N0A5, LXN, BCAM, MMP24, A0A8I3S1U9, MMP15, MMP16, A0A8I3PS44, P18466, HILPDA, FAM151A, A0A8I3S4T9, LOC102156626, CST7, CTSO, A0A8I3NGE8, KLK2, FAM20C, A0A8I3RV45,
LRRTM2, PON3, PGF, ADAM15, HGF, A0A8I3P5C4, LOC119881527, CD1D, TRHDE, MMP25, GZMB, CPO, A0A8I3NIC9, DLA88, LOC490269, A0A8I3RWG0, NELL1, BRICD5, A0A8I3N876, KERA, MOXD1, CXCL16, ACTG2, A0A8I3N075, DLA-12,
KLK10, ZPLD1, CUZD1, PRSS56, A0A8I3NV88, EPX, FZD10, DLA-79, PAPPA2, CTSF, GLIPR1L2, PIK3IP1, MMP26, GUSB, FCGRT, ACTA2, LOC478196, CSMD2, FGF20, LOC480476, PRELP, KLK5, CTSW, A0A8I3N6H9, MMP13,
MMP11, ICAM3

Genes annotated directly: is active in, IBA; IEA | located in, IEA (18):
ACE, ACE2, ADM2, CCL22, CXCL8, GDF2, HAMP, IL15, IL19, IL2, IL9, OSTN, PGLYRP1, PSPN, SERPINA6, TCN2, TTR, UCN3

Genes annotated directly: is active in, IEA | located in, IEA (12):
CRLF1, CXCL12, EGF, HHIPL1, HPSE, IL12B, IL23A, MMRN1, NPPC, NPVF, SOD3, VIP

Genes annotated directly: is active in, IBA | located in, IEA; ISS (37):
- ADM (adrenomedullin)
- ASIP (agouti signaling protein)
- BDNF (brain derived neurotrophic factor)
- CCK (cholecystokinin)
- CCL2 (C-C motif chemokine ligand 2)
- CCL24 (C-C motif chemokine ligand 24)
- CCL26 (C-C motif chemokine ligand 26)
- CCL3 (chemokine (C-C motif) ligand 3)
- CELA1 (chymotrypsin like elastase 1)
- CSF2 (colony stimulating factor 2)
- CTSS (cathepsin S)
- CXCL10 (C-X-C motif chemokine ligand 10)
- DBH (dopamine beta-hydroxylase)
- FGF1 (fibroblast growth factor 1)
- GAL (galanin and GMAP prepropeptide)
- GCG (glucagon)
- GHRL (ghrelin and obestatin prepropeptide)
- HGFAC (HGF activator)
- IFNG (interferon gamma)
- IGF1 (insulin like growth factor 1)
- IL1B (interleukin 1 beta)
- IL3 (interleukin 3)
- IL5 (interleukin 5)
- IL6 (interleukin 6)
- LEP (leptin)
- LOC610540 (pulmonary surfactant-associated protein A-like)
- MMP9 (matrix metallopeptidase 9)
- MSTN (myostatin)
- NPPA (natriuretic peptide A)
- NPPB (natriuretic peptide B)
- PPY (pancreatic polypeptide)
- PTGDS (prostaglandin D2 synthase)
- PTH (parathyroid hormone)
- PTHLH (parathyroid hormone like hormone)
- REN (renin)
- SST (somatostatin)
- TGFB1 (transforming growth factor beta 1)

Genes annotated directly: located in, IEA | is active in, IBA (12):
- CCL25 (C-C motif chemokine ligand 25)
- CCL5 (C-C motif chemokine ligand 5)
- CLUL1 (clusterin like 1)
- DEFB110 (defensin beta 110)
- EDN3 (endothelin 3)
- ELSPBP1 (epididymal sperm binding protein 1)
- EPO (erythropoietin)
- F8 (coagulation factor VIII)
- FGF8 (fibroblast growth factor 8)
- LOC448801 (mastin)
- TFF1 (trefoil factor 1)
- WFDC2 (WAP four-disulfide core domain 2)

Genes annotated directly: located in, IEA; ISS | is active in, IBA (6):
IL1A, PRSS2, UMOD, CALCA, VCAM1, KRTDAP

Genes annotated directly: is active in, IEA (4):
- PRCP (prolylcarboxypeptidase)
- SAMD1 (sterile alpha motif domain containing 1)
- CASP7 (caspase 7)
- ABCC6 (ATP binding cassette subfamily C member 6)

Genes annotated directly: located in, ISS; IEA (13):
NPC2 ARSI ARSK DNASE1 PLA2G15 ANGPT2 HMGB1 CTSK S100A4 APOC2 XYLT2 PLA2G1B PRCD

Genes annotated directly: is active in, IBA | located in, ISS; IEA (5):
- VEGFA (vascular endothelial growth factor A)
- GRP (gastrin releasing peptide)
- DCN (decorin)
- MYOC (myocilin)
- CTSV (cathepsin V)

Further genes annotated to more specific terms (237):
CD47, COL28A1, GPRC5A, LAMA2, ITM2B, ADAMTS1, PROM1, COL18A1, AQP2, CFAP70, SLC30A3, ANGPTL5, SCNN1B, LAMC3, FRRS1, FRAS1, PLAA, ADAMTS8, GPRC5C, OPTC, NTN4, COL14A1, SPOCK2, HBB, CLTC,
EFEMP2, TNN, EMILIN3, ADAMTSL1, RAB11A, EPCIP, COL23A1, CD70, GLG1, CLTRN, SLC9A3, DMP1, COL16A1, LRRN1, MMP3, MB, EFEMP1, KCNMA1, ARRDC1, SCNN1A, LAMB1, HAS3, NID1, HEXD, CLIC3,
SELENOS, LAMA4, S100P, MMP20, IMPG1, CANT1, COL17A1, ALDH1A1, CD248, LOC610614, LAMA3, TRIL, A0A8I3NDT6, LAMB3, A0A8I3N312, COL11A1, ADAMTS2, CD151, A0A8I3N5L4, LOC119876866, LOC119868741, LAMC1, RAP2B, SPON2, ANXA2,
ARRDC4, NID2, TNC, ADAMTS15, OGN, THSD4, GGT6, POSTN, AMELX, COL2A1, COL9A3, LOXL2, ZP2, LOC607055, BCAN, SLC5A12, AP3B1, ITM2C, RELL2, ERMN, COL6A5, AQP1, S100A12, ADAMTS12, SMOC1,
SRI, GP6, ADAMTS3, TIMP3, LTBP2, ENAM, P3H2, ADAMTS10, COL9A2, PWWP3B, P01874, PMEL, LRIT1, COL24A1, FREM2, LTBP3, HBM, UCMA, ADAMTS14, PKD2, SCARA3, EPYC, ELAPOR1, ADGRB3, A0A8I3NRC4,
IMPG2, EGFL6, ITGA2B, NYX, PCYOX1, HPSE2, GPRC5B, LOC100687983, ECM2, CRELD1, GFOD2, PKHD1L1, LAMB4, ADAMTS6, LAMB2, LOC100855634, COL9A1, ADGRE2, SPAG6, PRR27, MARCO, COL13A1, FIBCD1, TFIP11, PGK2,
MMP1, SLC26A4, BHMT, C22orf39, CD86, LOC474938, ADAMTS17, HAPLN2, XPNPEP2, HBA, MMP12, HAPLN1, SNED1, AGO2, ENTPD2, RELN, MAN1A2, TKT, PROM2, VIT, ZAN, FBN3, CUBN, SLC5A8, EGFLAM,
SCNN1G, MMP27, ELN, CLTCL1, COL21A1, TIMP4, SH3GL3, AHNAK, ENTPD1, AGRN, RTBDN, COL15A1, CDH8, RNH1, HBQ1, SPON1, SMOC2, CASK, ADAMTS16, SPOCK3, GPRC5D, SLC5A5, TSG101, FREM1, LTBP4,
ADAMTS18, HSPG2, COL12A1, ALPL, A0A8I3S934, MAN1C1, LOC119881359, SLC11A2, DLG1, PHOSPHO1, LOC609402, A0A8I3P2N6, MAN1A1, FBLN5, ADAMTS7, C11orf52, HAPLN4, COL19A1, FMOD, HAS2, LTBP1, LOC485255, ZP4, TAB3, TGM2,
ADAMTS19, CCDC80, LAMC2, MEPE, IGHM, CD22, SNX18, NAGLU, AMTN, COL6A6, SLC12A3, PLOD2

Identifier: GO:0005576
Synonyms: extracellular
Parent terms: is a cellular anatomical structure
Child terms with annotated genes: external encapsulating structure (326); hyaluranon cable (1); synaptic cleft (19); extracellular organelle (109); mucus layer (1); blood microparticle (21); extracellular protein-containing complex (104)
